# COMPOUND 9 [PMID: 26006010]

Organism: Homo sapiens
Source: DGIdb

Targets (6):
- BLK (BLK proto-oncogene, Src family tyrosine kinase): inhibitor; GuideToPharmacology
- BMX (BMX non-receptor tyrosine kinase): inhibitor; GuideToPharmacology
- BTK (Bruton tyrosine kinase): inhibitor; GuideToPharmacology
- ERBB4 (erb-b2 receptor tyrosine kinase 4): inhibitor; GuideToPharmacology
- TEC (tec protein tyrosine kinase): inhibitor; GuideToPharmacology
- TXK (TXK tyrosine kinase): inhibitor; GuideToPharmacology
